# Ketoprofen

Organism: Homo sapiens
Source: Harmonizome dataset CTD Gene-Chemical Interactions
Set type: chemical
Association: gene-chemical associations by manual literature curation
Measurement: association by literature curation

An oxo monocarboxylic acid that consists of propionic acid substituted by a 3-benzoylphenyl group at position 2. (Chemical Entities of Biological Interest Ontology, CHEBI_6128)

Genes (23):
- ALB (albumin)
- HPGD (15-hydroxyprostaglandin dehydrogenase)
- IL10 (interleukin 10)
- IL6 (interleukin 6)
- MPO (myeloperoxidase)
- NGFR (nerve growth factor receptor)
- REN (renin)
- SELL (selectin L)
- SLC22A1 (solute carrier family 22 member 1)
- SLC22A11 (solute carrier family 22 member 11)
- SLC22A6 (solute carrier family 22 member 6)
- SLC22A7 (solute carrier family 22 member 7)
- SLC22A9 (solute carrier family 22 member 9)
- SLCO2A1 (solute carrier organic anion transporter family member 2A1)
- TNF (tumor necrosis factor)
- UGT1A1 (UDP glucuronosyltransferase family 1 member A1)
- UGT1A10 (UDP glucuronosyltransferase family 1 member A10)
- UGT1A3 (UDP glucuronosyltransferase family 1 member A3)
- UGT1A4 (UDP glucuronosyltransferase family 1 member A4)
- UGT1A6 (UDP glucuronosyltransferase family 1 member A6)
- UGT1A9 (UDP glucuronosyltransferase family 1 member A9)
- UGT2B4 (UDP glucuronosyltransferase family 2 member B4)
- UGT2B7 (UDP glucuronosyltransferase family 2 member B7)

Link: http://ctdbase.org/detail.go?type=chem&acc=D007660
